GO term: kynurenine 3-monooxygenase activity
Species: Mus musculus
Database: Gene Ontology annotations
Description: Catalysis of the reaction: L-kynurenine + H+ + NADPH + O2 = 3-hydroxy-L-kynurenine + H2O + NADP+.
Identifier: GO:0004502
Synonyms: kynurenine 3-hydroxylase activity
Parent terms: is a oxidoreductase activity, acting on paired donors, with incorporation or reduction of molecular oxygen, NAD(P)H as one donor, and incorporation of one atom of oxygen
Aspect: molecular function
Evidence codes: IBA biological aspect of ancestor; IEA electronic annotation; IMP mutant phenotype; ISO sequence orthology; ISS sequence or structural similarity

Genes annotated directly (1):
- Kmo (kynurenine 3-monooxygenase): enables, IMP (part of L-tryptophan catabolic process) PMID:24189070; IMP PMID:26752518; IEA; ISS; 2 more
